PMC6962646-mmc2.xlsx-StemCell Genesets 2018-GSX1 GSX1
Homo sapiens, Enrichr library Rummagene transcription factors

Study: PMC6962646
Set type: gene sets mined from supplementary tables of open-access papers
Resource: https://rummagene.com/

Genes (118):
- FCRL2 (Fc receptor like 2)
- KIF15 (kinesin family member 15)
- PDE10A (phosphodiesterase 10A)
- FADS2 (fatty acid desaturase 2)
- MEIS1 (Meis homeobox 1)
- HOXB6 (homeobox B6)
- ZAP70 (zeta chain of T cell receptor associated protein kinase 70)
- SMC4 (structural maintenance of chromosomes 4)
- DERL1 (derlin 1)
- MYBL2 (MYB proto-oncogene like 2)
- NCF1B (neutrophil cytosolic factor 1B (pseudogene))
- NMNAT3 (nicotinamide nucleotide adenylyltransferase 3)
- COMMD3-BMI1 (COMMD3-BMI1 readthrough)
- NCF1 (neutrophil cytosolic factor 1)
- DOCK5 (dedicator of cytokinesis 5)
- PBX3 (PBX homeobox 3)
- EPCAM (epithelial cell adhesion molecule)
- OBSL1 (obscurin like cytoskeletal adaptor 1)
- EXO1 (exonuclease 1)
- PCYT1A (phosphate cytidylyltransferase 1A, choline)
- NID1 (nidogen 1)
- EDA2R (ectodysplasin A2 receptor)
- ELAPOR1 (endosome-lysosome associated apoptosis and autophagy regulator 1)
- G0S2 (G0/G1 switch 2)
- SOCS2 (suppressor of cytokine signaling 2)
- MEX3C (mex-3 RNA binding family member C)
- TNFAIP2 (TNF alpha induced protein 2)
- ASNS (asparagine synthetase (glutamine-hydrolyzing))
- NCF1C (neutrophil cytosolic factor 1C (pseudogene))
- NEUROG1 (neurogenin 1)
- MTARC2 (mitochondrial amidoxime reducing component 2)
- SIRPG (signal regulatory protein gamma)
- STMN1 (stathmin 1)
- NCAPD2 (non-SMC condensin I complex subunit D2)
- FGD2 (FYVE, RhoGEF and PH domain containing 2)
- BLM (BLM RecQ like helicase)
- SIGIRR (single Ig and TIR domain containing)
- FCRL1 (Fc receptor like 1)
- SPOCK2 (SPARC (osteonectin), cwcv and kazal like domains proteoglycan 2)
- CLEC4D (C-type lectin domain family 4 member D)
- OLFM1 (olfactomedin 1)
- KPNA6 (karyopherin subunit alpha 6)
- LRMDA (leucine rich melanocyte differentiation associated)
- ITM2B (integral membrane protein 2B)
- CHRM3 (cholinergic receptor muscarinic 3)
- ZFR (zinc finger RNA binding protein)
- RAVER2 (ribonucleoprotein, PTB binding 2)
- IL13RA1 (interleukin 13 receptor subunit alpha 1)
- BMI1 (BMI1 proto-oncogene, polycomb ring finger)
- INTS6L (integrator complex subunit 6 like)
- DSTN (destrin, actin depolymerizing factor)
- LRAT (lecithin retinol acyltransferase)
- ARPP21 (cAMP regulated phosphoprotein 21)
- GATA2 (GATA binding protein 2)
- LGALS3 (galectin 3)
- SLC39A3 (solute carrier family 39 member 3)
- CX3CR1 (C-X3-C motif chemokine receptor 1)
- LPL (lipoprotein lipase)
- ATP1B1 (ATPase Na+/K+ transporting subunit beta 1)
- PDCD2L (programmed cell death 2 like)
- LPXN (leupaxin)
- PROS1 (protein S)
- SLC25A37 (solute carrier family 25 member 37)
- ITLN1 (intelectin 1)
- APOA1 (apolipoprotein A1)
- DACH1 (dachshund family transcription factor 1)
- LY6G6F (lymphocyte antigen 6 family member G6F)
- ID3 (inhibitor of DNA binding 3)
- LCP1 (lymphocyte cytosolic protein 1)
- SIRPB1 (signal regulatory protein beta 1)
- FAM169A (family with sequence similarity 169 member A)
- GPR4 (G protein-coupled receptor 4)
- ITLN2 (intelectin 2)
- CNOT4 (CCR4-NOT transcription complex subunit 4)
- DEFA5 (defensin alpha 5)
- TC2N (tandem C2 domains, nuclear)
- PRKAG1 (protein kinase AMP-activated non-catalytic subunit gamma 1)
- TRIM9 (tripartite motif containing 9)
- STIM2 (stromal interaction molecule 2)
- ADM (adrenomedullin)
- CASP8AP2 (caspase 8 associated protein 2)
- MAL (mal, T cell differentiation protein (MAL blood group))
- NTF4 (neurotrophin 4)
- CARD6 (caspase recruitment domain family member 6)
- SEL1L3 (SEL1L family member 3)
- AK4P3 (adenylate kinase 4 pseudogene 3)
- GPR153 (G protein-coupled receptor 153)
- RRM2B (ribonucleotide reductase regulatory TP53 inducible subunit M2B)
- PREB (prolactin regulatory element binding)
- ADGRG6 (adhesion G protein-coupled receptor G6)
- KYNU (kynureninase)
- BCL2L11 (BCL2 like 11)
- LRFN3 (leucine rich repeat and fibronectin type III domain containing 3)
- DPF3 (double PHD fingers 3)
- WNT2 (Wnt family member 2)
- PPP1R9A (protein phosphatase 1 regulatory subunit 9A)
- UBE2O (ubiquitin conjugating enzyme E2 O)
- GIMAP4 (GTPase, IMAP family member 4)
- MLLT3 (MLLT3 super elongation complex subunit)
- HOXA7 (homeobox A7)
- PDLIM1 (PDZ and LIM domain 1)
- CCDC102A (coiled-coil domain containing 102A)
- KIF5A (kinesin family member 5A)
- RAB27B (RAB27B, member RAS oncogene family)
- CTXN1 (cortexin 1)
- CTSC (cathepsin C)
- IGLL5 (immunoglobulin lambda like polypeptide 5)
- IGLL1 (immunoglobulin lambda like polypeptide 1)
- AK4 (adenylate kinase 4)
- TLX2 (T cell leukemia homeobox 2)
- CENPA (centromere protein A)
- MYO1D (myosin ID)
- SPON2 (spondin 2)
- ADAMTS5 (ADAM metallopeptidase with thrombospondin type 1 motif 5)
- CD6 (CD6 molecule)
- HOXA6 (homeobox A6)
- RPS13 (ribosomal protein S13)
- MS4A3 (membrane spanning 4-domains A3)
